Organism: Homo sapiens
Source: Enrichr library BioPlex 2017
Set type: proteins that physically interact with the named protein or belong to its complex
Resource: http://bioplex.hms.harvard.edu/

Genes (12):
CDC16, RABGGTB, LHX6, ZIM2, NTAQ1, CNKSR1, QPRT, HAO2, LMO2, KLHL20, ZNF324B, ACY1

Set: TRIM33
